Disease: essential fructosuria
Species: Mus musculus
Database: Rat Genome Database disease ontology annotations
Description: A carbohydrate metabolic disorder characterized by elevated fructose levels in the blood and urine following ingestion of fructose and related sugars that has material basis in homozygous or compound heterozygous mutation in KHK on chromosome 2p23.3.
Identifier: DOID:0111680
Synonyms: Essential benign fructosuria; fructokinase deficiency; Fructosuria; Hepatic fructokinase deficiency; Ketohexokinase deficiency
Parent terms: is a autosomal recessive disease; is a Fructose Metabolism, Inborn Errors
Evidence codes: IMP mutant phenotype; ISO sequence orthology

Genes annotated directly (1):
- Khk (ketohexokinase): IMP PMID:29870677; ISO from OMIM; ISO from CTD PMID:18035330; 1 more
